Disease: thyroid dyshormonogenesis 6
Species: Rattus norvegicus
Database: Alliance of Genome Resources disease annotations
Description: A familial thyroid dyshormonogenesis that has material basis in homozygous or compound heterozygous mutation in DUOX2 on chromosome 15q21.1.
Identifier: DOID:0112189
Synonyms: congenital hypothyroidism due to dyshormonogenesis 6; DUOX2-RELATED CONDITION; DUOX2-RELATED DISORDERS; genetic defect in thyroid hormonogenesis 6; TDH6
Parent terms: is a autosomal recessive disease; is a familial thyroid dyshormonogenesis
Evidence codes: IEA electronic annotation

Associated genes (1):
- Duox2 (dual oxidase 2): implicated via orthology, IEA based on DUOX2 (Hsa)
